Organism: Mus musculus
Source: Gene Ontology annotations
Aspect: biological process
Evidence codes: IDA direct assay; IEA electronic annotation; IMP mutant phenotype; ISO sequence orthology

Genes annotated directly (4):
- Ghsr (growth hormone secretagogue receptor): involved in, ISO; IEA
- Mdk (midkine): involved in, IMP PMID:29233575
- Pdpk1 (3-phosphoinositide dependent protein kinase 1): involved in, IEA
- Stat3 (signal transducer and activator of transcription 3): involved in, IDA (acts on population of cardiac blood vessel endothelial cell) PMID:26505789

Genes annotated directly: involved in, IEA; ISO (6):
Apln, Hmgb1, Adam17, Fgf2, Sirt6, Akt3

Genes annotated directly: involved in, ISO (8):
Dicer1, Fgfr1, Ghrl, Igf1, Igf2, Itga4, Plcg1, Sp1

GO term: positive regulation of vascular endothelial cell proliferation
Any process that activates or increases the frequency, rate or extent of vascular endothelial cell proliferation.
Identifier: GO:1905564
Synonyms: up regulation of vascular endothelial cell proliferation; up-regulation of vascular endothelial cell proliferation; upregulation of vascular endothelial cell proliferation
Parent terms: is a positive regulation of endothelial cell proliferation; is a regulation of vascular endothelial cell proliferation
Regulates: positively regulates vascular endothelial cell proliferation
